Organism: Drosophila melanogaster
Source: Gene Ontology annotations
Aspect: molecular function
Evidence codes: IBA biological aspect of ancestor; IDA direct assay; IEA electronic annotation; IKR key residues; IMP mutant phenotype; ISS sequence or structural similarity; NAS non-traceable author statement

Genes annotated directly (4):
- Rsod (Related to Sod): enables, NAS PMID:15664623; IEA
- Sod1: enables, IMP PMID:25339624; IMP PMID:7567977; IEA; IBA
- Sod2: enables, IEA; IBA; ISS
- Sod3: enables, IDA PMID:21635891; IMP PMID:25339624; IEA; IBA

Shown not to apply (1):
- Sodq (Sodesque): enables, IKR PMID:15664623; IBA

GO term: superoxide dismutase activity
Catalysis of the reaction: 2 superoxide + 2 H+ = O2 + H2O2.
Identifier: GO:0004784
Synonyms: superoxide:superoxide oxidoreductase activity
Parent terms: is a antioxidant activity; is a oxidoreductase activity, acting on superoxide radicals as acceptor
